Organism: Homo sapiens
Source: Harmonizome dataset COMPARTMENTS Text-mining Protein Localization Evidence Scores
Set type: cellular component
Association: protein-cellular component associations from automated text-mining of biomedical literature
Measurement: association by text-mining

Genes (242):
IGF1, CYP26A1, SPX, GHRH, INS, BFSP2, CCDC85B, ATP5PO, SMC5, PRL, SMCP, IGF2, FBXW10B, DNAH8, NSMCE2, ATP5F1E, TXN, TRH, MGAM, CARS1, PPFIA4, CSH1, SMC6, PPFIA2, CSH2,
SMC2, AIP, FKBP2, PLPPR4, FGF1, FBXW10, TGM1, SPMAP2, SST, GORASP2, PTGR1, DECR1, SMC3, GNRH1, ZC3HC1, HOXC6, CGA, YME1L1, CACNB4, NVL, NPDC1, YRDC, UQCRFS1, PGAP3, SKIC2,
ARPP21, EFS, SERPINB8, RRAS, RAB33B, TRPC6, DRAP1, RNH1, NBPF10, INSR, PLOD1, TRIM10, RRAS2, TRIM26, TRIM15, SAMHD1, PDCL3, TTR, MAN2A1, FBLIM1, GPR152, RBBP9, HCK, PDHB, TUBB2A,
ATP5PF, ATP11A, OVGP1, NBPF8, CNDP2, GOSR2, GOLIM4, SIX2, CFAP410, AMT, SRI, RPS18P12, NCF4, RPS18, ARTN, TAMALIN, ALPG, ALPL, ALPP, YJU2B, ZNF79, GH1, SLC26A6, FES, IGFBP1,
PIF1, STX5, GOLPH3, VPS52, TRAPPC10, VPS45, TRAPPC9, MGAT4C, ST6GAL1, ARL13A, CASQ1, CASQ2, CYTH1, CA1, NADK, SNAP29, TUBB, DLEU2L, CPLX1, ADH1A, ATP5IF1, FURIN, LHB, MATN4, AP3D1,
NFYB, MAN1A1, CHL1, SYS1, COPZ2, PIK3R4, FBP1, RAB6A, MON2, TP53INP1, SCX, RER1, MDH1, NFYA, SORT1, NSF, MSH2, SRGN, RAB1A, ACP3, SEZ6L2, GRK4, CDSN, ADAMTS2, VPS41,
SLC27A1, SOD2, SORL1, ACKR5, RPS2, GLDC, COPZ1, INPP5J, CACNA1S, COG3, ICA1, VPS53, HGS, PIN1, ADAM28, FUT7, GPSM1, CXCL9, RAB2A, DNM1L, VPS8, VPS18, FUT1, ARF1, VPS54,
PYGB, PYGL, TES, PYGM, KDELR1, CD1E, PMP22, ATP6V0A4, SDHB, SNX3, ATG7, CCDC62, CCL3, CXCL10, B4GALT1, PIK3C3, TGOLN2, FUT2, TFR2, B4GALNT1, VPS11, HFE, KLRC3, B4GALT6, ETFA,
TCIRG1, PHEX, APP, ATP6V0A2, ADAMTS5, RASD1, PVALB, NPPA, USP9X, ASGR2, ASGR1, NMT1, ALB, RAB10, PLEK, SNX1, COL6A1, NPTN, DPP4, CFP, RFX1, CTSB, TUBA1A, CDKN2A, MGAT5,
FTL, FTH1, EXOC3, NCK1, LIN7A, MARCHF7, FCER1A, FCER1G, PSAP, GH2, SNRNP40, ATP6V0A1, GSTM1, PSEN2, ENGASE, PPFIA3, MUL1

Gene list: organelle subcompartment
A compartment that consists of a lumen and an enclosing membrane, and is part of an organelle. (Gene Ontology, GO_0031984)
